Organism: Rattus norvegicus
Source: miEAA, miRWalk GO mature

microRNAs (3):
rno-miR-150-5p, rno-miR-290, rno-miR-342-3p

microRNA set: GO0007186 g protein coupled receptor signaling pathway
